Organism: Homo sapiens
Source: Harmonizome dataset CCLE Cell Line Gene CNV Profiles (part 2 of 2)
Set type: cell line
Association: gene-cell line associations by copy number variation of gene across cell lines
Measurement: copy number variation by microarray

High copy number, continued:
LCMT2, MAPDA, TGM5, EPB42, CCNDBP1, TMEM62, TDRD10, MAN1A2, SRGAP2B, CSNK1A1P1, GSTA4, GSTA3, CILK1, FBXO9, FPR3, CPLX2, GSTA7P, KLC4, AIF1, NHP2, RMND5B, NCR3, TNF, LST1, LTB,
HCG9, TUBGCP4, PROP1, NTNG1, SNORD84, NFKBIL1, ATP6V1G2, TBCC, ATP6V0CP3, BICRAL, PTGFRN, NCR2, LOC653513, PFN1P2, TREML5P, TREML4, TREM1, SNORD96A, ATF6B, ATP1A1, ATP1A1-AS1, SNORD95, RACK1, MIR4638, TRIM41,
VARS1, MIR4489, RELA, CCDC32, HCG26, SUPT3H, FSIP1, ZNF613, RPS27, DENND4B, SLC39A1, RAB13, JTB, CRTC2, CREB3L4, INSYN2B, KNL1, TENT5C, IL6R, ELL3, SLC27A3, GATAD2B, RAD51-AS1, GCHFR, RMDN3,
DNAJC17, C15orf62, MICB, ILF2, NPR1, SNAPIN, ZFYVE19, TRIM40, TRIM10, TRIM15, TRIM26, HLA-L, LOC145845, ZNF616, GCM1, GSTA5, BAG6, SACK1B, SNORA38, PRRC2A, ZNF354B, VWA7, SAPCD1, N4BP3, KIF13A,
GSTA1, LTAP1, HAX1, UBAP2L, VAV3, PRPH2, MIR4510, MLIP-IT1, TP53BP1, SIPA1, MIR4690, IGSF3, TRIM31, FNTA, PGC, TFEB, MDFI, APOM, POMK, HGSNAT, HLA-C, S100A13, S100A14, S100A16, S100A1,
RNF39, POLR1H, PPP1R11, SERF2, MIR1282, SERINC4, HYPK, MFAP1, SERF2-C15ORF63, POTEA, KATNBL1, AQP10, ATP8B2, HLA-J, UBR2, TRIM52, GJD2, TRIM7, DPH6-DT, HCG18, HCG17, ZNF649, POLR1HASP, EFHC1, ARL10,
KIAA1191, CLTB, HIGD2A, NOP16, PAQR8, TRAM2, LOC730101, TMEM14A, CTNND2, DUOX2, CFAP141, TPM3, MIR190B, EIF3J, EIF3J-DT, RAD51, PDIA3, INTS3, CHTOP, MEIS2, CTDSPL2, LOC728554, PPP1R14D, MAP1A, JARID2,
CLIC1, MPIG6B, DDAH2, MSH5-SAPCD1, MSH5, EMC7, PGBD4, PCNX3, AVEN, CHRM5, OR2V1, CDC42EP2, SLC25A45, MMUT, TIGD3, DPF2, FRS3, TOMM6, PRICKLE4, ZNF841, ZNF614, RUFY1, MIR4646, LY6G5C, LY6G5B,
CSNK2B, GPANK1, C6orf47, PIN4P1, MUC21, MUC22, WDR76, LPCAT4, NUTM1, NOP10, EMC4, SLC12A6, CASC15, RASGEF1C, TRIM39-RPP21, TRIM39, ZNF350, LY6G6C, LY6G6E, LY6G6D, LY6G6F, ABHD16A, IL17A, MIR206, MIR133B,
E2F3, FGFR1, FAF2, RNF44, PATL2, IL17F, COL23A1, MCM3, B2M, GOLM2, DOCK2, KLHL31, MIR3942, OR2V2, LOC202181, CHRNB3, MAPK9, MUS81, CFL1, CTSW, EFEMP2, CCDC85B, FIBP, SPG11, FOSL1,
HNRNPH1, MAML1, CATSPER2P1, RNASEH2C, KAT5, TMCO5B, TERB2, SIMC1, SART1, CDIN1, ANP32AP1, RPP21, FAM153CP, RHOV, ZNF770, AQR, MUCL3, TRERF1, C6orf15, PSORS1C2, CDSN, HCG27, PSORS1C1, POU5F1, TCF19,
TINAG, PSORS1C3, SLC12A1, CANX, SMIM19, CCHCR1, ACTC1, INO80, GREM1, BYSL, MED20, SCGB3A1, DLL4, CDHR2, SNCB, MIR4281

Low copy number (1180):
MIR5188, SYAP1, ADCY7, FYCO1, BRD7, UBC, MIR620, NKD1, DHX37, NOD2, MED13L, ECT2L, TENT4B, SNX20, AMY2A, SORL1, UPK3B, SNTG1, RFLNA, TNNI3K, AACS, TMEM231, LTF, FPGT-TNNI3K, FBN1,
SERPINB4, STX18-AS1, ZNF664-RFLNA, USP32P2, MIR1178, PRKAB1, PXN-AS1, RPLP0, BICDL1, RAB35, PXN, PLA2G1B, SIRT4, COX6A1, TRIAP1, GATC, SRSF9, MSI1, DYNLL1, NRAV, MIR4472-2, HRK, HSPB8, LCE1E, ZBTB3,
TMEM179B, TMEM223, TAF6L, POLR2G, TMPRSS13, NCOR2, TMEM132B, SLC37A2, LCE1D, THADA, POP5, RNF10, MIR4498, MAP1LC3B2, LINC00173, PLAAT5, PEBP1, RFC5, SUDS3, LGALS9C, LGALS12, PLAAT4, PLAAT2, ZFTA, SPINDOC,
MAJIN, RTN3, GPHA2, NAALADL1, SNX15, ARL2-SNX15, SAC3D1, ARL2, BATF2, TM7SF2, ZNHIT2, CDCA5, VPS51, ZFPL1, FBXO21, NOS1, WSB2, SNHG1, CHRM1, SNORD30, SNORD31, SLC3A2, SNORD22, SNORD25, SNORD27,
SNORD26, SNORD29, SNORD28, SLC22A6, SLC22A25, TMEM266, HNRNPUL2-BSCL2, TTC9C, GNG3, BSCL2, HNRNPUL2, LRRN4CL, B3GAT3, C11ORF48, EEF1G, ROM1, CSKMT, TUT1, UQCC3, UBXN1, SNORA57, SCGB1A1, INTS5, GANAB, AHNAK,
FTH1, SCGB1D1, SCGB1D2, SCGB2A1, TMEM258, FEN1, RAB3IL1, FADS1, FADS2, MIR611, MIR1908, BEST1, SCARB1, TXNRD2, MARK2, RCOR2, FADS3, CAMKK2, SHANK2-AS1, HNF1A-AS1, HNF1A, SLC6A12, ACADS, MIR4700, UNC119B,
MLEC, COQ5, SLC22A9, SPRING1, VSIG10, RNFT2, CCDC86, PTGDR2, MS4A10, SCGB1D4, PPP2R5B, ATL3, CDC42BPG, MRPL49, SYVN1, FAU, CATSPERH, LINC00934, EHD1, CAPN1, NXF1, WDR74, STX5, SLC22A8, SLC22A10,
TCTN2, DAGLA, TGFBR3, RP1L1, TBX3, FBXW8, PPEF1, SLC15A3, TMEM109, TMEM132A, PRPF19, ZP1, MS4A6E, MS4A8, MS4A15, MS4A7, MS4A5, MS4A13, P2RX4, OASL, MIR3664, PPHLN1, SPPL3, CABP1, FAM86C1P,
TMEM233, CCDC60, CDC20, MED8, MPL, ELOVL1, HYI, SLC22A20P, ARTN, SYT2, MEN1, MAP4K2, SLC22A12, SLC22A11, RASGRP2, NRXN2, FLJ42102, DHCR7, KRTAP5-10, KRTAP5-11, KRTAP5-8, KRTAP5-9, KRTAP5-7, NADSYN1, SNRNP35,
RILPL1, MIR3908, TMED2, DDX55, RILPL2, KMT5A, ASRGL1, MTA2, EML3, SYT7, LRRC10B, MIR4488, CPSF7, TMEM216, DDB1, TMEM138, CYB561A3, VWCE, TKFC, BRI3BP, MYRF, MYRF-AS1, RPLP0P2, RAB36, NAA40,
COX8A, CDK2AP1, MTRFR, PPIH, FLRT1, YBX1, LOC100129924, C1orf50, P3H1, CLDN19, SVBP, ERMAP, LINC00301, MS4A14, MS4A12, ANAPC5, LOC100129216, MLXIP, LAMTOR1, FOLR3, MIR3165, FOLR1, PHOX2A, INPPL1, FOLR2,
MIR139, GCN1, KDM4A-AS1, KDM4A, DMAP1, CCDC24, SLC6A9, TIE1, CFAP57, TMEM125, EBNA1BP2, CFAP144, C1orf210, SZT2, B4GALT2, ATP6V0B, DPH2, MIR1237, RPS6KA4, MIR192, BAD, MIR194-2, GPR137, TRMT112, PPP1R14B,
KCNK4, CATSPERZ, CCDC88B, PRDX5, ESRRA, SF1, PYGM, TBX5, TBX5-AS1, TTTY11, STARD10, MIR4692, ARAP1, ZNF691, ATG16L2, SLC22A24, ATP6V0A2, TM2D1, EIF2B1, MIR4711, SAXO4, CD5, CYP2J2, MIR4304, ARL6IP4,
OGFOD2, CACNA1D, ERVK13-1, PITPNM2, LOC100507091, MPHOSPH9, OR4C3, CCDC30, OR4A47, OOSP2, MS4A3, MS4A6A, AGBL2, FNBP4, P2RX7, MORN3, BCL7A, PSMD9, PRKAA2, RNF121, IL18BP, LOC100133315, TACSTD2, DIABLO, B3GNT4,
IL31, VPS33A, OR4X1, OR4X2, OR4S1, OR4B1, PLPP3, CLPB, PDE2A, ST3GAL3, LINC01144, HPDL, MUTYH, TOE1, AKR1A1, MMACHC, PRDX1, CCDC163, TMEM53, MIR5584, KIF2C, UROD, HECTD3, SNORD46, SNORD55,
SNORD38B, SNORD38A, RPS8, BEST4, DYNLT4, BTBD19, PLK3, EIF2B3, KNCN, MKNK1-AS1, IPO13, PLCB3, FKBP2, DLEU2L, NASP, RPS15AP10, CCDC17, TMEM69, GPBP1L1, KLHL27, ALG6, FOXD3, USP1, UCP2, UCP3,
DNAJB13, COA4, MRPL48, P4HA3, NSUN4, FAAH, UQCRH, TSPAN1, LRRC41, LURAP1, POMGNT1, L1TD1, OR4C46, OR4A5, TMEM61, MIR4426, INCENP, CD6, GTF2H3, MACROD1, HIP1R, HCAR3, HCAR1, DENR, CCDC62,
CLIP1-AS1, CLIP1, SBNO1, LOC100507634, MIR4422, ABCB9, VPS37B, TRPT1, NUDT22, VEGFB, DNAJC4, MRPL16, FERMT3, MS4A2, MS4A4A, C12orf43, MTCH2, PTPMT1, KBTBD4, FAM180B, NDUFS3, C1QTNF4, ORAI1, SETD1B, LINC01089,
HPD, C8B, MYSM1, LRRC43, LRTOMT, ANAPC15, ITGB3BP, NUMA1, RHOF, TMEM120B, NUP160, RPE65, DEPDC1, ARMH1, ATPAF1, MKNK1, MOB3C, TEX38, EFCAB14-AS1, KLF17, SLC2A1-DT, CYP4Z2P, CYP4B1, CYP4A11, TAL1,
PDZK1IP1, CYP4Z1, FOXE3, FOXD2-AS1, FOXD2, CMPK1, DMBX1, ATG2A, SRRM4, OR4F5, MIR1262, FAM151A, P2RY6, RELT, FAM168A, MIR4794, ANGPTL3, ATG4C, PLEKHB1, PPME1, SPDYC, RAD54L, TRIM49B, TRIM51G, OR4D9,
MIR3162, OR4D11, OSBP, HCAR2, CSTPP1, ANKRD13C-DT, CTH, HOOK1, BSND, C1orf87, VPS37C, SDHAF2, SCGB2A2, CDH23, RSRC2, ZCCHC8, KCTD21, SLC2A1, OR4C45, KCTD14, TTC4, LOC283214, CBLIF, OR10V1, STIP1,
TCN1, SRSF11, ANKRD13C, OMP, CLNS1A, THAP12, AAMDC, INTS4, JUN, RNF34, CFAP251, FYB2, ORC1, PRPF38A, CC2D1B, BTF3L4, KTI12, ZFYVE9, TUT4, GPX7, SHISAL2A, COA7, SKINT1L, EFCAB7, ECHDC2,
ZYG11A, ZRANB2-DT, OR4C13, OR4C12, C2CD3, GDPD4, PTCH2, WNT11, CELF1, NR1H3, ACP2, RAPSN, PSMC3, MYBPC3, MADD, EFCAB14, CYP4A22, LINC00853, ERICH3, PTPRF, PLAAT3, DGAT2, LRP4-AS1, SERBP1, MIR3671,
MIR101-1, IL12RB2, PGM1, ARHGEF17, P2RY2, PAAF1, DDB2, PACSIN3, ARFGAP2, OR4D10, PATL1, CCDC92, KNTC1, GADD45A, DIRAS3, INSL5, MIR3117, IL23R, SYTL5, JUN-DT, MROH7, LOC100287846, USP24, THRSP, ALG8,
NDUFC2-KCTD14, NDUFC2, MROH7-TTC4, TXNDC12, MIR761, RAB3B, OR10V2P, LHX8, PIN1P1, LRRC40, B3GNT6, AQP11, RSF1, C8A, MAGOH, CZIB, CPT2, MIR186, ZRANB2, FCHSD2, TSKU, RBMY3AP, DYNLT5, MYO7A, ASB17,
ACADM, DMRTB1, SLC25A3P1, SLC39A13, DIO1, YIPF1, IFT25, TMEM59, CYB5R5, MRPL37, MIR4781, LDLRAD1, TCEANC2, LRRC42, CKAP5, DOCK7, RAB6A, MAST2, LINC00466, RBMY1A3P, FOLH1, OMA1, TRIM64C, ZNF664, GNG12,
TAF4, DNAH10, SNORD45A, SNORD45C, PGA5, DNAI4, C1orf141, OR8H2, OR8I2, OR5AS1, OR5F1, OR7E5P, OR10AG1, TRIM51, OR5D16, OR5L2, OR5D18, TTC22, RNF11, OR8J3, OR8K5, OR5J2, OR8H3, STX3, CAPN5,
EMSY, KDM2B, LOC100507564, MIR5095, PODN, ZYG11B, MS4A1, ZRANB2-AS1, CIT, LINC01364, LMO4, LINC01140, MSH4, ZNF326, GEMIN8P4, TESK2, LRRC8C-DT, LRRC8B, LRRC8C, ZSWIM5, IQSEC3, GAB2, NDC1, PCMTD1, SLC35D1,
OR4A15, OR4A16, TRIM51HP, AK4, LRP4, GBP1P1, DMRTA2, LOC646813, OR4C16, RABGGTB, SNORD45B, MIER1, SGIP1, OTUB1, GNG5, RPF1, UOX, OR5M10, OR5M11, OR5I1, OR5W2, OR5T2, HSD52, TTC39A, OR5D13,
OR5D14, OR5L1, OSBPL9, OR5T3, GUCY2EP, LRRC32, SLC5A9, SNAI2, TESC, IFI44, GBP7, NARS2, LRP8, CDCP2, GTF2B, USP35, UBE2U, UBE2V2, RAVER2, MIR4423, CEBPD, UVRAG, OR4C15, IFI44L, SSX2IP,
SAMD13, DNASE2B, MCOLN3, INTS13, CD109, EEF1A1, SLC17A5, OR8U3, OR8J1, OR8U1, OR5M8, OR5M9, OR5M3, PARS2, PIGK, PCSK9, NRDC, OR8H1, OR8K3, OR5T1, OR8K1, PAK1, DNAJB4, GIPC2, DEFB108B,
MCM4, CLXN, TTLL7, SELENOF, PPDPFL, ACER3, BARHL2, GBP2, GBP1, GBP5, RNF220, ERI3, SSBP3, RBMXL1, PKN2, CYP4X1, GOLT1B, FAAHP1, CACHD1, LOC646626, BCL10, C1orf52, GBP6, KHDC3L, OOEP,
DDX43, MTO1, CGAS, PIK3R3, ETFRF1, FGFR1OP2, MCOLN2, FUBP1, NEXN, ZZZ3, EPS15, BHLHE41, SSPN, RASSF8-AS1, MIR4302, LRRC7, CACNA1C-IT3, HS2ST1, CACNA1C-AS4, DPPA5, SCP2, KHDC1, KYAT3, TAOK3, MIR708,
STIL, GBP4, MIR5579, TTTY18, TTTY19, SPX, LDHB, RECQL, DCP1B, LINC00940, USP33, SYDE2, KHDC1L, LINC02909, IRAG2, NFIA, FAM181B, C12orf71, MED21, TM7SF3, ETNK1, C2CD5, CTBS, CCDC90B, ZNHIT6,
MIR4282, ODF2L, CLCA1, DDIAS, SNORA70E, LOC100507424, RHNO1, CACNA1C-AS1, TULP3, NRIP2, LOC283440, ITFG2, FKBP4, ROR1, RNU5D-1, RNU5E-1, LRRC8D, PRKACB, CMAS, PYROXD1, ST6GALNAC5, IAPP, SH3GLB1, FPGT, FOXM1,
DNAI7, LPAR3, LINC01555, KCNJ8, PRCP, PCF11, CCN1, RAB30-DT, LINC00477, ANKRD42, RAB30, RASSF8, CLCA3P, ELAVL4, C1orf146, BTBD8, EPHX4, MIR4300, IFFO1, GAPDH, SPSB2, ATN1, C12orf57, MRPL51, SCARNA10,
NCAPD2, VAMP1, CD27, TAPBPL, CD27-AS1, PTPN6, MIR200C, MIR141, ADGRL4, RPL13P5, DSTNP2, ENO2, PHB2, SCARNA12, EMG1, PTGFR, KCNQ5-AS1, LRRIQ3, MSRA, C1orf185, MIR3649, LRTM2, FBXL14, SLCO1A2, DNAI3,
STK38L, MIR920, ABCC9, MIGA1, FIBIN, CLCA2, PTPRJ, ING4, BEND5, ACRBP, TPI1, NOP2, LPAR5, CHD4, SCARNA11, SLC25A51P1, NANOG, NANOGNB, C1RL-AS1, C1RL, RBP5, C1R, CD163, CLSTN3, LPCAT3,
C1S, DPPA3, APOBEC1, GDF3, PLEKHG6, TNFRSF1A, SCNN1A, LRRC23, LAG3, PTMS, PIANP, SPATA6, MLF2, ADGRL2, FOXJ2, C3AR1, CLEC4A, POU5F1P3, SMARCB1, NECAP1, ST18, DNAJC6, ADIPOR2, LINC00942, SHANK2,
FAM90A10, FAM90A7, ST7, PEX5, ACSM4, DHCR24, LOC441601, CD4, PRKDC, DDAH1, MGC27382, CLEC4C, RPAP2, EED, HIKESHI, CCDC81, ZNF384, GNB3, GPR162, P3H3, TRABD2B, OR8U8, CLEC6A, RAD52, GYS2,
CD163L1, CDCA3, USP5, SPAG11A, GLMN, FGGY, PTGER3, PATJ, MIR30A, LTBR, CD9, SPIDR, COPS7A, CLEC4E, CLEC4D, AICDA, MFAP5, CIMAP2, MIR30C2, OGFRL1, HSP90B3P, CDC7, MIR548AL, KCNA5, ITPR2,
KANK4, PRSS23, CCDC89, KCNA1, TIGAR, BRDT, GRM5-AS1, PARP11, PRMT8, PICALM, FAM138A, DEFB4B, FAM135A, SDHAF4, LINC00472, KDM5A, LINC00987, PZP2P, PZP, LMBRD1, LINC00937, CLCA4, FZD4, CTSC, OR7E2P,
RIMKLB, SLCO1B7, SLC2A3, NAALAD2, CHORDC1, CREBZF, TMEM126A, TMEM126B, DEFB4A, FGF23, FERRY3, RAD51AP1, KCNA6, GALNT8, NDUFA9, DYRK4, TRIM48, FGF6, COL12A1, LOC100506804, COX7A2, FOLH1B, CLEC1A, CLEC7A, PHC1,
M6PR, KLRC4, A2M-AS1, CLEC2D, KLRC3, CCDC77, NRCAM, SLC6A13, TLCD4-RWDD3, CLEC9A, CLEC2A, CLEC2B, CLEC12B, CLEC12A, KLRF2, KLRF1, LOC100506368, MIR4490, CD69, KRAS, TRIM64, AKAP3, CDC50A, SYTL2, ZNF705B,
KLRD1, GABARAPL1, KLRK1, KLRC4-KLRK1, LINC00612, LOC374443, FAM76B, HFM1, CEP57, SHLD2P1, SLC1A7, SMAP1, LOC574538, COL9A1, SPI1, A2M, CLEC1B, RAB38, NTF3, TMEM135, TRIM77, SENP6, CLECL1, IZUMO1R, A2ML1,
KLRB1, JRKL, MIR1260B, HEPHL1, CCDC82, VSTM5, MED17, KLRC1, PIWIL4, SLC36A4, SLCO1C1, MTNR1B, WNT5B, DAZ1, CRACR2A, KLRG1, KDM4D, CWC15, KDM4E, SRSF8, TEAD4, ANKRD49, MRE11, GPR83, SNORA8,
SNORA1, SNORA32, SNORA18, MIR1304, SNORA40, TAF1D, SCARNA9, SNORA25, SNORD6, SNORD5, C11orf97, PANX1, AK5, PRSS45P, ARCN1, PRKAG2, TSPAN9, SLCO1B1, TRIM49C, LMNTD1, COL24A1, CEP295, BKGD, ANO2, MIR4492,
HTR1B, UPK2, TTC36, DDX6, TMEM25

Gene list: CAMA1
